GO term: MCM complex
Species: Candidozyma auris
Database: Gene Ontology annotations
Description: A hexameric protein complex required for the initiation and regulation of DNA replication.
Identifier: GO:0042555
Synonyms: mini-chromosome maintenance complex
Parent terms: is a protein-containing complex
Aspect: cellular component
Evidence codes: IEA electronic annotation

Genes annotated directly: part of, IEA (6):
CJI97_000092, CJI97_001501, CJI97_001968, CJI97_002619, CJI97_003541, CJI97_005559
